Organism: Homo sapiens
Source: Orphanet rare diseases and associated genes

Associated genes (2):
- ARSA (arylsulfatase A): disease-causing germline mutation(s) (loss of function), PMID:20301309
- PSAP (prosaposin): disease-causing germline mutation(s), PMID:24478108

Disease: Metachromatic leukodystrophy, late infantile form
A subtype of Metachromatic leukodystrophy characterized by rapidly progressive psychomotor regression with an onset before 30 months of age after a period of apparently normal development. Manifestations developing during the course of the disease are impaired feeding and swallowing due to pseudobulbar palsies, seizures, painful spasms, muscle weakness, ataxia, paralysis, dementia, and loss of speech, vision, and hearing, quickly resulting in complete loss of motor and cognitive skills, and decerebration. Death occurs within the first decade of life.
Identifier: ORPHA:309256
Parent terms: is a Metachromatic leukodystrophy
